# JNK-9L

Organism: Homo sapiens
Source: DSigDB
Evidence: kinase inhibitor profiling, LINCS panel

Targets (64):
- AAK1 (AP2 associated kinase 1): 5.4% of control activity at 10uM
- BMP2K (BMP2 inducible kinase): 0.6% of control activity at 10uM
- CDK16 (cyclin dependent kinase 16): 6.8% of control activity at 10uM
- CDK4 (cyclin dependent kinase 4): 12.0% of control activity at 10uM
- CDK7 (cyclin dependent kinase 7): 1.2% of control activity at 10uM
- CDK9 (cyclin dependent kinase 9): 2.1% of control activity at 10uM
- CDKL2 (cyclin dependent kinase like 2): 2.0% of control activity at 10uM
- CDKL5 (cyclin dependent kinase like 5): 7.0% of control activity at 10uM
- CILK1 (ciliogenesis associated kinase 1): 2.6% of control activity at 10uM
- CIT (citron rho-interacting serine/threonine kinase): 0.9% of control activity at 10uM
- CLK1 (CDC like kinase 1): 2.5% of control activity at 10uM
- CLK2 (CDC like kinase 2): 15.0% of control activity at 10uM
- CLK4 (CDC like kinase 4): 7.2% of control activity at 10uM
- COQ8B (coenzyme Q8B): 0.3% of control activity at 10uM
- CSF1R (colony stimulating factor 1 receptor): 14.0% of control activity at 10uM
- CSNK2A1 (casein kinase 2 alpha 1): 2.2% of control activity at 10uM
- CSNK2A2 (casein kinase 2 alpha 2): 11.0% of control activity at 10uM
- DYRK1A (dual specificity tyrosine phosphorylation regulated kinase 1A): 3.1% of control activity at 10uM
- DYRK1B (dual specificity tyrosine phosphorylation regulated kinase 1B): 10.0% of control activity at 10uM
- EIF2AK4 (eukaryotic translation initiation factor 2 alpha kinase 4): 3.3% of control activity at 10uM
- EPHB6 (EPH receptor B6): 14.0% of control activity at 10uM
- FLT3 (fms related receptor tyrosine kinase 3): 14.0% of control activity at 10uM; 12.0% of control activity at 10uM
- GSK3A (glycogen synthase kinase 3 alpha): 3.5% of control activity at 10uM
- GSK3B (glycogen synthase kinase 3 beta): 3.1% of control activity at 10uM
- HIPK1 (homeodomain interacting protein kinase 1): 2.2% of control activity at 10uM
- HIPK2 (homeodomain interacting protein kinase 2): 6.2% of control activity at 10uM
- HIPK3 (homeodomain interacting protein kinase 3): 5.5% of control activity at 10uM
- HIPK4 (homeodomain interacting protein kinase 4): 13.0% of control activity at 10uM
- IRAK1 (interleukin 1 receptor associated kinase 1): 9.3% of control activity at 10uM
- IRAK3 (interleukin 1 receptor associated kinase 3): 12.0% of control activity at 10uM
- JAK1 (Janus kinase 1): 1.0% of control activity at 10uM
- JAK2 (Janus kinase 2): 0.0% of control activity at 10uM
- JAK3 (Janus kinase 3): 2.2% of control activity at 10uM
- KIT (KIT proto-oncogene, receptor tyrosine kinase): 5.3% of control activity at 10uM; 0.7% of control activity at 10uM; 1.0% of control activity at 10uM; 4.2% of control activity at 10uM
- MAP2K4 (mitogen-activated protein kinase kinase 4): 2.8% of control activity at 10uM
- MAP2K5 (mitogen-activated protein kinase kinase 5): 8.6% of control activity at 10uM
- MAP3K19 (mitogen-activated protein kinase kinase kinase 19): 0.3% of control activity at 10uM
- MAP3K7 (mitogen-activated protein kinase kinase kinase 7): 15.0% of control activity at 10uM
- MAP4K2 (mitogen-activated protein kinase kinase kinase kinase 2): 10.0% of control activity at 10uM
- MAP4K3 (mitogen-activated protein kinase kinase kinase kinase 3): 6.3% of control activity at 10uM
- MAPK10 (mitogen-activated protein kinase 10): 0.2% of control activity at 10uM
- MAPK15 (mitogen-activated protein kinase 15): 2.0% of control activity at 10uM
- MAPK4 (mitogen-activated protein kinase 4): 5.0% of control activity at 10uM
- MAPK6 (mitogen-activated protein kinase 6): 1.0% of control activity at 10uM
- MAPK8 (mitogen-activated protein kinase 8): 0.1% of control activity at 10uM
- MAPK9 (mitogen-activated protein kinase 9): 0.1% of control activity at 10uM
- MET (MET proto-oncogene, receptor tyrosine kinase): 14.0% of control activity at 10uM
- NEK3 (NIMA related kinase 3): 0.8% of control activity at 10uM
- NEK5 (NIMA related kinase 5): 1.4% of control activity at 10uM
- PDGFRA (platelet derived growth factor receptor alpha): 1.2% of control activity at 10uM
- PDGFRB (platelet derived growth factor receptor beta): 8.2% of control activity at 10uM
- PIK3CG (phosphatidylinositol-4,5-bisphosphate 3-kinase catalytic subunit gamma): 0.8% of control activity at 10uM
- PIP4K2B (phosphatidylinositol-5-phosphate 4-kinase type 2 beta): 6.9% of control activity at 10uM
- PIP4K2C (phosphatidylinositol-5-phosphate 4-kinase type 2 gamma): 2.8% of control activity at 10uM
- RIOK1 (RIO kinase 1): 3.8% of control activity at 10uM
- RIOK2 (RIO kinase 2): 1.4% of control activity at 10uM
- RIOK3 (RIO kinase 3): 3.2% of control activity at 10uM
- RIPK1 (receptor interacting serine/threonine kinase 1): 7.8% of control activity at 10uM
- SLK (STE20 like kinase): 10.0% of control activity at 10uM
- STK11 (serine/threonine kinase 11): 11.0% of control activity at 10uM
- STK16 (serine/threonine kinase 16): 12.0% of control activity at 10uM
- STK36 (serine/threonine kinase 36): 15.0% of control activity at 10uM
- TYK2 (tyrosine kinase 2): 0.0% of control activity at 10uM; 12.0% of control activity at 10uM
- ULK3 (unc-51 like kinase 3): 6.0% of control activity at 10uM
